negative regulation of osteoclast differentiation
Homo sapiens, Harmonizome dataset GO Biological Process Annotations

Any process that stops, prevents, or reduces the frequency, rate or extent of osteoclast differentiation. (Gene Ontology, GO_0045671)

Link: http://amigo.geneontology.org/amigo/term/GO:0045671
Set type: biological process
Association: gene-biological process associations from curated gene annotations
Measurement: association by literature curation

Genes (20):
CARTPT CCL3 CTNNB1 FSTL3 GPR55 IL4 INPP4B LILRB1 LILRB4 LOC102725035 LRRC17 LTF MAFB NF1 PIK3R1 SFRP1 TLR3 TLR4 TOB2 ZNF675
